# RBPJ (recombination signal binding protein for immunoglobulin kappa J region)

Organism: Homo sapiens
Source: ChIP-Atlas target genes
Method: ChIP-seq peaks within 1 kb of the transcription start site, averaged over public experiments; at most 1,000 genes are listed

Genes ranked by mean peak score (1000):
DDX39B GTF2H4 OPA3 NAPG TMX3 CCDC102B HES4 NUCB2 ZC3H15 CNOT10 RBPJ POLR1F OXSM NGLY1 TCEANC SPRY4 NACA MTRF1L ZNF155 RBBP7 TAGLN2 HES1 PROSER1 NHLRC3 RLF
FKTN GPKOW HEY2 TASP1 CYC1 EIF3K LCLAT1 MAP4K1 RXRA ZNF567 RPL39 GATAD2A LZTFL1 LRIG1 RCOR1 TPR ODR4 TMED5 CCDC18 TIAM1 LOC150051 FUNDC2 EIF4ENIF1 COX18 PMEPA1
MSRB3 S1PR2 SEC31A PYURF PIGY HERC3 THAP9 TRMT61B UCHL5 RO60 UQCRC2 PPIH ZBTB18 FEM1A TMEM263 ATP7B ALG11 CD47 POM121 ZC3H3 RPRD1A RPL5 TMEM65 DENND6A RANBP2
SAP30BP RECQL5 PRC1 LOC101928764 PEX26 POLA1 NOC4L DDX51 GPSM3 CDK6 MRPL55 RNF139 SPATC1L RASEF NUTF2 NUP214 CENPT AIRIM WASHC5 NSMCE2 HEY1 TRADD FBXL8 PPP4R3B DHDDS
RBM42 RTF2 WDR74 RAP2A MRM3 GLOD4 ABCB10 SH3BGR LCA5L NUP42 TUBG1 RETREG3 TIMM44 LGMN COPS4 SUGT1 GUCY1B1 SLC33A1 MAGT1 SNX25 ADAMTS10 DERL1 BET1 RPL6 THOC1
SSNA1 ANAPC2 GTPBP3 METTL13 SIPA1L2 PLEKHG2 RARA SLBP CWC25 NUP153 UBFD1 EARS2 TXNIP RTL10 GNB1L TXNL4A RBFA RNPS1 DHX40 ZFP1 TRIAP1 BHLHE40 NUDT19 POLR3F DZANK1
BORCS7 ADAR GBA1 STXBP3 DDX19A USP11 CTDP1 URI1 PPP4R3A DYNLT2 ERMARD EEF1D RHEBL1 BLOC1S4 DUS2 DDX28 EFNA1 EFTUD2 DNAAF19 OXNAD1 DPH3 ANO8 ADPGK ACOX3 AOPEP
NAMPT SPHK2 RPL18 ACAD9 EIF2S3 CLCN3 NDUFC1 NAA15 PPIL4 IKBIP APAF1 SPTLC1 TFPT PRPF31 CYCS RNF168 TBL3 ARRDC4 NCBP2AS2 NCBP2 TSN ZNG1E CFAP410 CUTA HCCS
E2F6 CDK5RAP3 ZNF12 ZNF614 POLG SNRPE SLC35E1 ENOSF1 ERLIN2 NOLC1 ZNF181 CDK8 ZNG1C FAM149B1 ECD FAM156A ZNF501 TAF6L ZNF26 PISD NDUFS7 SERP1 EIF2A TMEM208 FBXL9P
NCAPH2 LMF2 FAM156B RPL23A CHD1 METTL2A TRMT44 COG7 PSMB1 NUDCD1 UBR4 CCDC59 GTF2H3 EIF2B1 COMMD1 SECISBP2 WFDC3 DNTTIP1 USP14 QTRT2 CCDC191 RALBP1 CCT4 ZNF721 PIGG
THUMPD1 TBP GTPBP10 WDR53 FBXO45 CHMP1B NDC80 METTL4 MAPKAPK5 SLC25A32 DCAF13 ADHFE1 DCAF8 BCAP29 MIA3 MRPS17 VPS11 SDE2 RBAK-RBAKDN RBAK EFHC1 MSL2 NFX1 SAMM50 PRPF19
C19orf12 TMEM186 PMM2 ZNF653 DGKH POMZP3 RPS6KB2 PWP1 CUL5 RPL9 LIAS FANCD2 SYBU HAUS5 TUBGCP6 MSMO1 SRSF11 ANAPC10 ABCE1 SLC38A12 NAT9 SHC2 NAT10 DUT SLC35F5
MTHFSD FASTKD4 NUP155 LOC102724594 U2AF1 SACM1L ZNG1F SENP5 SETD3 ATXN1L ETV3 PTPN11 UQCRFS1 LRRC40 AASDH RMDN3 GTF3C2 FBXW7 ATP9B POMP GCLC DPP9 NSUN6 RIPK1 RRM1
SIRT2 NFKBIB UBE2Z CHLSN MRPL4 PHF7 BAP1 BDP1 UQCC4 LANCL2 TMEM183A TRUB1 B3GALNT2 COQ8A FDXR CCNK IDH3B PHF8 WDR4 DIMT1 MAGOHB ETFDH C4orf46 APTX MTRNR2L8
KIF15 KIAA1143 STIM1 NDUFV1 LEMD3 SRRD HPS4 PURB TNIP1 EMC2 MMUT CENPQ PDRG1 EXOSC9 ARL5B PABIR1 PINX1 STX18 TXLNG FMC1-LUC7L2 FMC1 SF3B5 TRAK2 STRADB SSU72
FBH1 ANKRD16 VPS4B MAP1LC3B2 CMTR1 LONP1 CATSPERD C1D PSMB2 MDN1 PAFAH2 IPO11 TTLL5 ERG28 MPHOSPH10 MCEE NPHP1 KCNH8 NCOR1 ATRIP SLC25A23 RNASEH1 UBAP2 EPRS1 TLE1
RWDD2B MIB2 NBN ATG5 ZNF706 SUPV3L1 SNAPC5 UBAP2L LTAP1 PIGU PLK1 POT1 RPS8 NAF1 MPC1 RPLP2 RPIA UBE2Q1 LTA4H CAAP1 IFT74 CCDC86 OTUD6B LDAH PRKRIP1
TAF11 PRMT3 CSNK1A1 MRPL2 KLC4 NTAN1 POLR3E CHMP4B AP2B1 SRRT FAU RMND1 DCPH1 SSX2IP PAXBP1 TSSC4 ZNF839 KMT2A HCFC1 TRAPPC4 RPS25 ZNF799 SP2 SDHAF1 GHITM
RNF166 CTU2 MED9 CNOT1 GPAM RANBP6 ZNF256 GAN ZNF454 ORMDL3 GFUS SUSD4 ZNF140 WDR19 C1QTNF1 DHX33 ZNRD2 TAF3 BPHL CSNK1D PMS2 AIMP2 RNH1 RAD18 ZFAND5
CACTIN ZFAND2A SLC44A2 CCDC77 SCAF11 ABCF2 RBM15B ZNF449 IL1RAP LUC7L2 SLC25A36 ATAD2 PLAA ARL2BP NUP133 PLCXD2 GUK1 TBCCD1 RPS7 ZNF268 OXR1 RPS27A CLHC1 USP8 DYRK3
RARB TTC1 SKIC8 MED27 PKN2 OAZ3 MRPL9 WDR75 MOGAT2 MAGOH SKIC2 NELFE PHF5A ACO2 LOC100289561 CCNA2 NELFA MAD2L1BP KLHL7 MAP2K1 PSME3 TIMM23 GTPBP2 PPP2R3B IMMP1L
ELP4 VCPKMT KIFC3 NCOA7 WDHD1 SOCS4 DNAJC30 BUD23 MED20 BYSL LRRC57 HAUS2 ZNF331 PSMD2 EIF2S2 MKS1 ELP1 ABITRAM TPD52L2 SNRPC MYNN BOD1 ATR ZNF426 SKP2
LMBRD2 TRMT5 SLC38A6 C19orf53 C8orf33 PSMD10 ATG4A CFAP418 AP5S1 RPGRIP1L FTO FAF1 CCDC88A THEM6 RFC1 NOP9 DHRS1 METTL25B ISG20L2 YJU2B RNF141 TPT1 METTL26 DRC9 MRPS14
ZNF644 DUS4L-BCAP29 DUS4L COG5 KLHL12 ZFPL1 CDCA5 PLD3 C19orf47 ARL6IP1 CSNK2A1 HPS5 GTF2H1 NUF2 USP36 OGDH VAMP7 STAT3 LMBR1 DSCC1 ING3 VPS37A SESN1 IARS1 CNOT7
ATAD3A RRP1 FDXACB1 CFAP68 GGPS1 ARID4B ZNF337 MAF1 RAD9A BRMS1 MFN1 GPN3 FAM216A PPAN-P2RY11 PPAN ZNF420 DNAJB12 PUM1 PMVK ZNF263 FBXW9 TOMM6 TATDN3 NSL1 TTC13
TMEM147 OSBPL8 COPS8 NECTIN4 NOB1 MARK2 FAM120AOS FAM120A NARS1 LTBR CCNT1 EIF1AX STX16 FBXW2 PPME1 C2CD3 CDS1 AP1G1 RPL8 PELP1 SNRPB ZNF302 MFN2 ARHGEF7 PPP1R21
KNL1 DGAT1 NDUFB6 DRC8 MED31 C17orf100 DDR1 PGBD4 EMC7 CEP57L1 NAA40 RAB1A PRMT5 NPAS4 SLC35A4 APBB3 RAD52 SIKE1 ZNF460 SKIC3 ARSK ZZEF1 CYB5D2 ZBTB21 ZFP69B
UMPS EIF2D NKIRAS1 NOL10 ZNG1B NOTCH2NLC PSMC4 TMTC3 CEP290 KIF18B SNX17 EIF2B4 ZNF23 PPIG HSPE1-MOB4 HSPE1 HSPD1 ELOC GPHRA CDK11A RBM18 MRRF ATG7 CENPW RNF138
RICTOR YBX3 PSEN1 ILF2 DNTTIP2 ARID2 TFIP11 PARG HNRNPL DNAJB11 CNOT3 PFAS KDM5A MAP3K7 BRK1 RND3 KMT2B STARD3NL HSPA6 CLPTM1L GOLGA1 NUDT15 ZC3H11A SLC25A16 H4C15
H4C14 TRIM37 MECR RPS28 NDUFA7 FCF1 AREL1 CDC73 MTF2 CHCHD3 SH2B1 ZC3H18 NRDC UBP1 IFRD2 RAB5IF KRAS HLTF DNM2 RAB10 SNAP47 ZNF580 ENDOV SKAP2 RNMT
MIMS1 PA2G4 ZNF76 SLC71A2 CYP1B1 DCAKD ABT1 MTRNR2L2 CCNL1 SIVA1 PSTK CALR3 C19orf44 DCAF1 URGCP UBE2D4 USP42 PLEKHF1 ALAD RIPK2 PEF1 SLC7A6OS RPL31 PRMT7 LRP12
ISCU ZNF326 EEF2KMT ZNF675 GMCL1 CWF19L1 CARNMT1 MTHFD2L FDPS STEEP1 ZNF444 RCE1 DGKD RPL15 UTP15 ANKRA2 POLE3 C9orf43 PARP2 RPL24 PEX10 TMEM203 NDOR1 NHP2 TPM3
BCAR3 DNAJC18 WHR1 DXO SLC25A3 CXorf38 TADA2B CFAP184 YTHDC2 SLC35A3 BCL10 SLC9B1 GGH FBXO31 TEX10 ZFYVE28 CFAP99 CD2BP2 IQCC CDK12 GET4 USP20 C9orf78 LEKR1 GZF1
NUCKS1 TPP2 NDUFA12 ST3GAL1 INTS3 UBR2 AVPI1 RAB5B SRPRA TMEM144 RAB11A UPF3B TMEM230 RPS16 NOTCH2NLA H4C8 TUFM ASPH PUM3 WDPCP MDH1 ILF3 LMTK2 ZNF687 SLC30A1
POR ZFP14 USP9X BLTP1 GPR137 ZNF527 PDCD7 RNF19A PMS1 ORMDL1 RPS3 TDG ZNF830 CCT6B TRMT2A RANBP1 GXYLT1 MAPK14 NDUFA10 SLC35A5 ATG3 HBS1L SMPD4 MZT2B HINT3
CFAP20 UBE4A KHSRP CLN5 ADAT1 TLE4 SNX16 DYNC2I1 TMEM68 TGS1 TIA1 EIF1 RC3H1 UTP18 MBTD1 MORF4L1 CCR7 COQ7 RABL3 GTF2E1 ESCO1 TAF9 RAD17 AK6 POFUT2
ICE1 TCEA2 NUFIP1 GPALPP1 TMEM116 ERP29 ZNF513 TADA1 NAPA ST3GAL3 SULT1A4 SULT1A3 SPAG16 SLC39A6 DDX49 COPE ATAD3B SPACA9 AK8 ZNF607 ERCC5 CDKN2B SLC30A6 NTAQ1 EIF2B5
POLR1H ALS2 SENP2 MLEC LAMP1 NECTIN3 MMGT1 TMEM237 TOP6BL STK16 GLB1L AHCYL2 REPIN1 MED14 RPS15 NMT1 FAN1 KAT6A VRK2 RPS20 ANKRD17 XPNPEP3 ST13 DCTN1 IRF8
PCNA CCDC174 SDHAF3 ZNF639 CAMLG FASTKD1 GCNT2 TBC1D22A SCLT1 C4orf33 RSPH3 AARD PPWD1 CENPK CCDC124 ZNF576 IRGQ PDIA4 MOB4 CENPBD1P GOLGA5 USP30 RPL13A HYLS1 SEC13
NDUFA2 IK MRPL15 DARS2 CENPL ATP5MC1 ASXL1 KBTBD6 TRIP4 EFR3A TAP1 PSMB9 WDR62 THAP8 RUFY2 COL18A1 LAMTOR5 STAU1 MALSU1 KCND2 IFT172 RPL11 ABCC5 FLOT1 RRP1B
